# PMC9483809-mmc9.xlsx-Down-regulated T1D - Up-regulat-Gene Symbol

Organism: Homo sapiens
Source: Enrichr library Rummagene signatures
Set type: gene sets mined from supplementary tables of open-access papers
Resource: https://rummagene.com/

Labelled up (348):
ABHD15, ABHD17A, AGPAT2, AKIRIN1, AKR7A2, AKR7A3, AKR7L, ANAPC10, AOPEP, APLP1, ARID4B, ARID5A, ARL3, ARPC5L, ASPH, ATF3, ATF4, ATG13, ATP5F1D, ATXN1, ATXN10, AZI2, BAG1, BBLN, BRD1,
BTG1, C1QBP, C1QTNF4, CALY, CAMLG, CAMSAP1, CBX6, CCAR1, CCDC174, CCNK, CDIPT, CDK13, CDKN2AIP, CHCHD10, CHGA, CHORDC1, CIRSR, CLDN4, CMTM8, CNIH2, CPE, CREBZF, CRY1, CRYBA2, CSNK1E,
CST3, CTBS, CTNND2, CTRB1, CTRB2, CUL1, CYC1, DDIT3, DEDD2, DEF8, DEXI, DHDDS, DMTN, DMXL1, DNAJA2, DNAJB2, DNAJB9, DUSP1, DUSP8, DUT, DVL3, DXO, EEF2, EGFL7, EGLN2,
EGR1, EHF, EIF3D, EIF3F, EIF3H, EIF4A2, EIF5A, EIF5AL1, ELF3, ELOVL1, EMC9, ERICH1, FADS1, FAM131A, FAM229A, FEM1C, FEV, FLYWCH1, FMN2, FNBP4, FOS, FOXK2, FRMD4B, FTH1, GADD45A,
GADD45B, GADD45GIP1, GCH1, GLRX5, GNAI2, GNB2, GSTM3, H1-10, H2AC4, H2AC8, H2AX, H2AZ2, HERPUD1, HMGN1, HNRNPD, HNRNPF, HNRNPH1, HPS4, HS1BP3, IER2, IFT54, IGBP1, IGBP1C, IGFBP2, IKZF4,
ILF2, INHBA, INO80E, INPP1, INSIG1, IRAK1, IRF1, ISG20L2, ITM2B, ITPKC, JOSD1, JUN, JUNB, JUND, KCMF1, KCNJ6, KCNMA1, KDSR, KIAA1143, KIAA1217, KIF1A, KLHDC2, KMT2A, KRT10, LARP6,
LMNA, MAEA, MAFF, MAGED1, MAP2K2, MARCKS, MBP, MCUR1, MFF, MIA3, MICOS10-NBL1, MISP, MLXIPL, MOB1B, MORF4L1, MPHOSPH8, MRPL23, MRPL9, MRPS31, MRPS34, MTCH1, MTRFR, MYDGF, N4BP2L1, NAA11,
NAA38, NBL1, NDUFA7, NDUFAF8, NENF, NEURL3, NFE2L2, NFKBIZ, NFX1, NKAP, NOAZFP, NOL8, NONO, NPC1, NPDC1, NUBP2, NUCKS1, OGA, OPTN, ORAI2, OSER1, PAFAH1B1, PAK3, PAM, PCBP2,
PCP4, PCSK1N, PCSK2, PDCD7, PDRG1, PEG10, PFN1, PHF1, PITHD1, PKN1, PLEKHM1, PLPP5, PNISR, POPDC3, PPP1R1A, PRELID1, PRSS1, PRSS2, PRSS3, PRSS3P2, PSMD11, PSMD7, PSPC1, PTMS, PTPRN2,
PTPRT, R3HCC1, RAB11FIP1, RANBP1, RAP2B, RASD1, RBCK1, RBFOX2, RBM11, RBM12B, REG1A, REG1B, REG3A, REG3G, RELB, RHEB, RHOQ, RNASEH1, RPA3, RPL17, RPL23, RPL26, RPL26L1, RPS2, RPS29,
RPS7, RRAGD, RSBN1L, RSL24D1, RSRP1, SAR1A, SBNO2, SCAND1, SCD, SDHAF1, SERTAD1, SESN3, SFSWAP, SH3RF1, SHB, SLC30A8, SLC36A4, SLC7A8, SMARCA1, SNRPA1, SNX19, SPAG9, SPART, SPC25, SPINT2,
SRM, SRP14, SRSF2, SRSF5, SRSF7, SRSF9, SSH2, STAT3, STK16, STRN3, STUB1, STX16, STX3, SUDS3, SYF2, SYPL1, SYT11, TAF1D, TANC2, TBL1XR1, TBL2, TCP1, TERF2IP, TIMM44, TJP2,
TMEM115, TMEM160, TMEM70, TMOD1, TMX4, TPTEP2-CSNK1E, TRAK1, TRAPPC12, TRIM52, TRIR, TRMO, TSPAN33, TSPYL2, TSR3, TUBA1A, TULP3, TUSC3, TXNIP, TXNL4A, U2AF1, UBALD2, UBE2D2, UBE2Q1, UBE2Q2, UBXN6,
UCHL1, UNC80, UPP1, UQCRFS1, UQCRFS1P1, UROD, USP16, USP3, VPS26B, WHAMM, XPC, ZBTB20, ZBTB38, ZDHHC24, ZFAND2A, ZFHX3, ZMYND8, ZNF267, ZNF277, ZNF281, ZNF428, ZNF706, ZNF791

Study: PMC9483809
